microRNA set: CGCGUUC
Species: Mus musculus
Database: miEAA, miRBase Seed family mature

microRNAs (1):
mmu-miR-7648-5p
